Gene set: ORGANELLE OUTER MEMBRANE
Species: Homo sapiens
Database: Enrichr library COMPARTMENTS Curated 2025
Set type: proteins located in a subcellular compartment
Resource: https://compartments.jensenlab.org/Search

Genes (202):
ABCB6, ACACB, ACSL1, ACSL3, ACSL4, AGK, AGPAT4, AGPAT5, AIFM2, AMBRA1, ANGEL1, APOO, APOOL, ARMC12, ATAD1, BAD, BAK1, BAX, BBC3, BCL2, BCL2A1, BCL2L1, BCL2L10, BCL2L11, BCL2L2,
BCL2L2-PABPN1, BECN1, BID, BMF, BNIP1, BNIP3, BNIP3L, BOK, BPHL, CASP8, CHCHD3, CHCHD6, CISD1, CISD2, CLMN, COASY, COX14, CPT1A, CPT1B, CYB5A, CYB5B, CYB5R3, CYP27B1, DCAKD, DELE1,
DHCR7, DMPK, DNAJC11, DNM1L, EMD, ENO1, EXD2, FATE1, FBXL4, FIS1, FOXO3, FUNDC1, FUNDC2, GDAP1, GDNF, GHRHR, GK2, GPAM, GPAT2, GRK2, GUCY2D, GUCY2F, HADHB, HAX1, HINT2,
HMOX1, HOOK2, HSPA9, IFI27, IMMT, ITPR3, ITPRIP, KASH5, KMO, LPIN1, LRPPRC, LRRK2, LTC4S, MAOA, MAOB, MAPKAP1, MARCHF5, MAVS, MCL1, MED12, MFF, MFN1, MFN2, MGARP, MGST3,
MICOS10, MICOS13, MIEF2, MIMS2, MIURF, MOAP1, MSTO1, MTARC1, MTARC2, MTCH2, MTERF3, MTX1, MTX2, MTX3, MUL1, MYO19, MYOC, NEU4, NIPSNAP2, NLRX1, NME3, NRAS, PDE2A, PGAM5, PGRMC1,
PHB2, PIGBOS1, PINK1, PLD6, PMAIP1, PPP2R2B, PRNP, PSEN1, PTGS2, PTRH2, QTRT1, QTRT2, RAB11FIP5, RAB32, RAC2, RETSAT, RHOD, RHOT1, RHOT2, RMDN3, RNASE3, RPS27A, RPS6KB1, RSAD2, RTN4IP1,
SAMM50, SEPTIN4, SFXN2, SLC25A46, SLC25A47, SLC29A3, SLC44A1, SLC44A2, SLC8A3, SMIM26, SMPD4, SPART, SPATA18, SPATA19, SPIRE1, STARD7, STING1, STMP1, SYNE3, SYNE4, SYNJ2BP, TIGAR, TMEM53, TOMM20, TOMM20L,
TOMM22, TOMM34, TOMM40, TOMM40L, TOMM5, TOMM6, TOMM7, TOMM70, TRABD, TSPO, TUFM, UBA52, UBB, UBC, UFL1, UGT2B28, ULK1, USP30, VAT1, VDAC1, VDAC2, VDAC3, VPS13A, VPS13C, WWTR1,
ZNF547, ZNFX1
